# HCC70

Organism: Homo sapiens
Source: Enrichr library DepMap WG CRISPR Screens Sanger CellLines 2019
Set type: genes whose CRISPR knockout reduces the fitness of a cancer cell line
Resource: https://depmap.org/

Genes (127):
- ACTB (actin beta)
- AKTIP (AKT interacting protein)
- AMD1 (adenosylmethionine decarboxylase 1)
- APOBEC4 (apolipoprotein B mRNA editing enzyme catalytic polypeptide like 4)
- ATP5MF (ATP synthase membrane subunit f)
- ATP6V0A1 (ATPase H+ transporting V0 subunit a1)
- BDP1 (BDP1 general transcription factor IIIB subunit)
- BPTF (bromodomain PHD finger transcription factor)
- BRD8 (bromodomain containing 8)
- C1D (C1D nuclear receptor corepressor)
- CAND1 (cullin associated and neddylation dissociated 1)
- CCDC93 (CCC complex scaffolding subunit CCDC93)
- CCNB1 (cyclin B1)
- CDK12 (cyclin dependent kinase 12)
- CDK2 (cyclin dependent kinase 2)
- CENATAC (centrosomal AT-AC splicing factor)
- CFLAR (CASP8 and FADD like apoptosis regulator)
- CHD4 (chromodomain helicase DNA binding protein 4)
- CHKA (choline kinase alpha)
- CMAS (cytidine monophosphate N-acetylneuraminic acid synthetase)
- CNOT8 (CCR4-NOT transcription complex subunit 8)
- COG3 (component of oligomeric golgi complex 3)
- CTAG1B (cancer/testis antigen 1B)
- DDA1 (DET1 and DDB1 associated 1)
- DDX11 (DEAD/H-box helicase 11)
- DDX3X (DEAD-box helicase 3 X-linked)
- DEFB125 (defensin beta 125)
- DMRTC1 (DMRT like family C1)
- DYNC1LI2 (dynein cytoplasmic 1 light intermediate chain 2)
- EIF4G2 (eukaryotic translation initiation factor 4 gamma 2)
- ELP6 (elongator acetyltransferase complex subunit 6)
- EPOP (elongin BC and polycomb repressive complex 2 associated protein)
- ESCO2 (establishment of sister chromatid cohesion N-acetyltransferase 2)
- FECH (ferrochelatase)
- FNTB (farnesyltransferase, CAAX box, subunit beta)
- FPGS (folylpolyglutamate synthase)
- FTH1 (ferritin heavy chain 1)
- GFPT1 (glutamine--fructose-6-phosphate transaminase 1)
- GML (glycosylphosphatidylinositol anchored molecule like)
- GYPE (glycophorin E (MNS blood group))
- HEPN1 (hepatocellular carcinoma, down-regulated 1)
- HGS (hepatocyte growth factor-regulated tyrosine kinase substrate)
- HPR (haptoglobin-related protein)
- HSPD1 (heat shock protein family D (Hsp60) member 1)
- IFNW1 (interferon omega 1)
- IKBKG (inhibitor of nuclear factor kappa B kinase regulatory subunit gamma)
- IL9R (interleukin 9 receptor)
- ISCA1 (iron-sulfur cluster assembly 1)
- KCTD10 (potassium channel tetramerization domain containing 10)
- KCTD5 (potassium channel tetramerization domain containing 5)
- KDELR3 (KDEL endoplasmic reticulum protein retention receptor 3)
- KIF14 (kinesin family member 14)
- KRTAP19-6 (keratin associated protein 19-6)
- KRTAP9-6 (keratin associated protein 9-6)
- LARP7 (La ribonucleoprotein 7, transcriptional regulator)
- LCE2B (late cornified envelope 2B)
- LCE5A (late cornified envelope 5A)
- LGSN (lengsin, lens protein with glutamine synthetase domain)
- LYZL2 (lysozyme like 2)
- MAP3K7 (mitogen-activated protein kinase kinase kinase 7)
- MAP3K8 (mitogen-activated protein kinase kinase kinase 8)
- MCL1 (MCL1 apoptosis regulator, BCL2 family member)
- MCPH1 (microcephalin 1)
- MED26 (mediator complex subunit 26)
- MICOS10 (mitochondrial contact site and cristae organizing system subunit 10)
- MIX23 (mitochondrial matrix import factor 23)
- MMS19 (MMS19 cytosolic iron-sulfur assembly component)
- MT1H (metallothionein 1H)
- MUC20 (mucin 20, cell surface associated)
- NFYB (nuclear transcription factor Y subunit beta)
- OCIAD1 (OCIA domain containing 1)
- PDCL (phosducin like)
- PELO (pelota mRNA surveillance and ribosome rescue factor)
- PFDN1 (prefoldin subunit 1)
- PFDN5 (prefoldin subunit 5)
- PICALM (phosphatidylinositol binding clathrin assembly protein)
- PIK3CB (phosphatidylinositol-4,5-bisphosphate 3-kinase catalytic subunit beta)
- PPAT (phosphoribosyl pyrophosphate amidotransferase)
- PPP1R15B (protein phosphatase 1 regulatory subunit 15B)
- PPP2CA (protein phosphatase 2 catalytic subunit alpha)
- PRAMEF11 (PRAME family member 11)
- PRAMEF7 (PRAME family member 7)
- PRB1 (proline rich protein BstNI subfamily 1)
- RAB10 (RAB10, member RAS oncogene family)
- RPAIN (RPA interacting protein)
- SKP2 (S-phase kinase associated protein 2)
- SOCS3 (suppressor of cytokine signaling 3)
- SPTLC2 (serine palmitoyltransferase long chain base subunit 2)
- SSX1 (SSX family member 1)
- STAMBP (STAM binding protein)
- SUMO2 (small ubiquitin like modifier 2)
- TAAR1 (trace amine associated receptor 1)
- TACC3 (transforming acidic coiled-coil containing protein 3)
- TAF1D (TATA-box binding protein associated factor, RNA polymerase I subunit D)
- TCEAL7 (transcription elongation factor A like 7)
- TFG (trafficking from ER to golgi regulator)
- TGIF1 (TGFB induced factor homeobox 1)
- TLK2 (tousled like kinase 2)
- TNFSF10 (TNF superfamily member 10)
- TNP1 (transition protein 1)
- TPRG1 (tumor protein p63 regulated 1)
- TRAPPC13 (trafficking protein particle complex subunit 13)
- TRIM37 (tripartite motif containing 37)
- TRIP13 (thyroid hormone receptor interactor 13)
- TSPAN8 (tetraspanin 8)
- TUBB8 (tubulin beta 8 class VIII)
- TYMS (thymidylate synthetase)
- UAP1 (UDP-N-acetylglucosamine pyrophosphorylase 1)
- UBA6 (ubiquitin like modifier activating enzyme 6)
- UBE2N (ubiquitin conjugating enzyme E2 N)
- UPK3BL1 (uroplakin 3B like 1)
- UQCRH (ubiquinol-cytochrome c reductase hinge protein)
- USP18 (ubiquitin specific peptidase 18)
- USP36 (ubiquitin specific peptidase 36)
- USP8 (ubiquitin specific peptidase 8)
- VEZF1 (vascular endothelial zinc finger 1)
- VPS16 (VPS16 core subunit of CORVET and HOPS complexes)
- VPS37A (VPS37A subunit of ESCRT-I)
- WDR7 (WD repeat domain 7)
- WDR73 (WD repeat domain 73)
- YEATS4 (YEATS domain containing 4)
- YPEL5 (yippee like 5)
- YWHAZ (tyrosine 3-monooxygenase/tryptophan 5-monooxygenase activation protein zeta)
- ZMAT2 (zinc finger matrin-type 2)
- ZNF511 (zinc finger protein 511)
- ZNF69 (zinc finger protein 69)
- ZNF91 (zinc finger protein 91)
